Organism: Homo sapiens
Source: ChEA3 tissue library, muscle
Content: genes co-expressed with the factor in samples of this tissue

Co-expressed genes (300):
RHOBTB2, CACFD1, EDC4, DIPK1B, SMIM10L2B, TRIM17, PDPK1, SULT1A2, PATZ1, KLHDC8B, BAHD1, ERBB2, C6orf47, TMEM139, SMPDL3B, ZNF48, DDR1, SMIM10L2A, FHOD3, MAZ, GATA4, STRIP1, KIF26B, JUP, SLX1B,
GFER, ABHD11, SIPA1L2, SIX5, GCK, FGF10, SLC45A4, KCNH2, CRAMP1, ZNF316, MACROH2A2, OBSL1, PPP1R26, SMG5, PLEKHO1, MMP15, RBM20, MYBPC3, ZNF512B, NAA40, MGAT3, ZNRF2P2, ATXN7L3B, TOMM40, NRG2,
ZNF219, OGDHL, AC213203.1, AC055876.1, ULK4P3, FBH1, WDR6, COL18A1, CELSR1, PBX2, CGNL1, CHRM1, MYCN, PRDM11, LAPTM4B, PDPR, APBB1, CCDC85C, TMC6, KDM4B, GBA2, SEPTIN5, GAPDHS, FKBP4, SALL2,
STRN4, CHD4, PHF24, RP11-392E22.5, MAPKBP1, AC027682.1, GFOD3P, SPNS1, PPP1R13B, LRATD2, ST6GAL1, MAGEF1, CENPVL3, MARK1, RP11-15H20.8, TRIM24, ANOS2P, EMILIN2, PALM2AKAP2, MROH1, EZR, EIF4ENIF1, CENPVL1, RP11-141O19.1, GOLGA2P7,
ATP1A1, PRKCZ, NKX2-6, EPHB3, E2F4, ENHO, ZNF512, COQ8B, ARID1A, IGSF3, HCG22, RIOX1, RP11-553K23.2, PTH1R, KCNN2, OOSP1, BEND3, RP11-182J1.14, ZNF687, NEURL4, POPDC2, PGAP4, CLDN34, CLCN6, ENPP7P1,
VMA12, KHDRBS2, KRABD3, ZNF205, ZSWIM8, ISYNA1, GPR162, TNRC18, RGP1, RP11-554D14.2, CPSF1, GLP1R, RP11-478C6.2, NUDT14, KRTAP5-2, GTF3C2, CSPG4P5, MEGF8, CTD-2666L21.1, HK1, DHX30, ZKSCAN2, TLE6, ZNF608, ARHGEF11,
TCL1B, RP11-106M3.2, MRPS2, SMAD6, ZFTA, GLUD2, ABHD16A, RP11-346J10.2, SMURF2P1, LLGL2, CTC-459F4.6, SPSB4, AC243587.1, HMGN2P5, OGFOD2, TEAD3, MCRS1, CADM4, RP11-403P17.5, TBC1D26, KCNJ5, MYL7, SRF, ZNF211, GPR61,
RP3-465N24.5, PCDH20, RHOT2, FBN2, LLNLF-173C4.1, CYP4F25P, RP11-96L14.7, LRFN1, BEND3P3, RP11-885B4.2, AC090958.5, ZMYM3, OVCA2, GOLGA2P10, CSPG4P10, SFTA2, ST7, KCNQ1, SLC6A21P, TRIM26BP, AKIRIN1, USP22, NRN1L, ZBTB45P1, WHR1B,
LDB1, RP11-77K12.5, CCDC8, RP11-844P9.2, ATG9B, PKP2, ZNF550, LARS2, B4GALNT3, PGBD4P3, TUBA3D, BCAM, ENPP7P3, RP11-505K9.4, AC025263.3, CPLX3, RP11-848G14.2, MTA1, ACAA1, VPS11, ADGRB2, OR5H5P, CASKIN2, AGAP10P, CYFIP2,
REG3A, CCDC33, TDH, AC092835.2, TPBGL, IGHE, SHROOM2, TMEM247, LMAN1L, FBXL19, DGCR2, SNX18P2, GLUD1P6, SERHL2, CHST10, PPP1R2P1, TSPAN9, C11orf97, BCAR1, RP11-508N22.9, RP11-586K12.13, RP11-763B22.3, HCN4, GS1-600G8.4, CEACAM20,
ERVMER34-1, RNASE2, SOX12, PDZK1P1, FAM25A, RAB40AL, AC004381.8, PNMA3, AGAP7P, RP11-343C2.7, PGA5, ANKRD6, CHST4, HSD3B1, CTD-2285G11.1, RP5-937E21.8, AC090774.2, NUMA1, SIGLEC22P, CYP2G1P, UOX, SULT1A3, RP11-574K11.31, RTL6, GIMD1,
RP11-343C2.9, CYP4A26P, BCRP1, LA16C-306E5.2, RP11-303G3.6, SAA2-SAA4, BMP7, RP11-1223D19.2, CLEC20A, RNASE3, ZBTB42, SLC25A29, RP11-322N21.2, RP11-433C9.3, MIGA2, FAM25BP, OR7E101P, MST1, HLA-DRB6, RP11-23J9.7, AC003958.1, KRT41P, XXBAC-BPG32J3.20, CHKA, CYP4F2

Transcription factor: ZNF629 (zinc finger protein 629)
